Organism: Homo sapiens
Source: Harmonizome dataset GO Cellular Component Annotations 2025
Set type: cellular component
Association: gene-cellular component associations from curated gene annotations
Measurement: association by literature curation

Genes (45):
PRAMEF2, KLHDC3, KLHDC2, PRAMEF12, PRAMEF14, RBX1, ZSWIM4, LRRC75A, ZYG11B, FEM1B, ELOB, PRAMEF33, PRAMEF8, ZYG11A, PRAMEF4, APPBP2, KLHDC10, PRAMEF1, PRAMEF17, PRAMEF7, GLMN, CUL2, PRAMEF11, PRAMEF20, COMMD1,
PRAMEF6, PRAMEF15, PRAMEF22, ZSWIM8, PRAMEF13, ZSWIM5, PRAME, PRAMEF18, PRAMEF10, PRAMEF26, PRAMEF19, PRAMEF9, FEM1C, ZSWIM6, PRAMEF5, ELOC, ZER1, ARIH1, OTULIN-DT, ASB4

Gene list: Cul2-RING ubiquitin ligase complex
A ubiquitin ligase complex in which a cullin from the Cul2 subfamily and a RING domain protein form the catalytic core; substrate specificity is conferred by an elongin-BC adaptor and a SOCS/BC box protein. (Gene Ontology, GO_0031462)
Link: http://amigo.geneontology.org/amigo/term/GO:0031462
